Liver Neoplasms, Experimental
Homo sapiens, DisGeNET, curated associations

UMLS: C0023904
Class: Neoplastic Process; Experimental Model of Disease

Associated genes (110):
- CCND1 (cyclin D1): score 0.50; CTD; 1 papers
- GJB1 (gap junction protein beta 1): score 0.50; CTD; 1 papers
- GSTP1 (glutathione S-transferase pi 1): score 0.50; CTD; 4 papers
- MMP2 (matrix metallopeptidase 2): score 0.50; CTD; 1 papers
- MYC (MYC proto-oncogene, bHLH transcription factor): score 0.50; CTD; 3 papers
- TGFA (transforming growth factor alpha): score 0.50; CTD; 1 papers
- TP53 (tumor protein p53): score 0.50; CTD; 1 papers
- AFP (alpha fetoprotein): score 0.30; CTD; 1 papers
- ALAS2 (5'-aminolevulinate synthase 2): score 0.30; CTD; 1 papers
- APOA4 (apolipoprotein A4): score 0.30; CTD; 1 papers
- APOC2 (apolipoprotein C2): score 0.30; CTD; 1 papers
- FAS (Fas cell surface death receptor): score 0.30; CTD; 1 papers
- ATP7A (ATPase copper transporting alpha): score 0.30; CTD; 1 papers
- ATP7B (ATPase copper transporting beta): score 0.30; CTD; 1 papers
- BAK1 (BCL2 antagonist/killer 1): score 0.30; CTD; 1 papers
- BCL2 (BCL2 apoptosis regulator): score 0.30; CTD; 2 papers
- BCL2L1 (BCL2 like 1): score 0.30; CTD; 2 papers
- CD63 (CD63 molecule): score 0.30; CTD; 1 papers
- CDH1 (cadherin 1): score 0.30; CTD; 2 papers
- SLC31A1 (solute carrier family 31 member 1): score 0.30; CTD; 1 papers
- CP (ceruloplasmin): score 0.30; CTD; 1 papers
- CTNNB1 (catenin beta 1): score 0.30; CTD; 3 papers
- CYP1A2 (cytochrome P450 family 1 subfamily A member 2): score 0.30; CTD; 2 papers
- CYP2E1 (cytochrome P450 family 2 subfamily E member 1): score 0.30; CTD; 1 papers
- ENO2 (enolase 2): score 0.30; CTD; 1 papers
- F12 (coagulation factor XII): score 0.30; CTD; 1 papers
- FOXM1 (forkhead box M1): score 0.30; CTD; 1 papers
- GLUL (glutamate-ammonia ligase): score 0.30; CTD; 2 papers
- GRP (gastrin releasing peptide): score 0.30; CTD; 1 papers
- HGF (hepatocyte growth factor): score 0.30; CTD; 1 papers
- HRAS (HRas proto-oncogene, GTPase): score 0.30; CTD; 4 papers
- IL6 (interleukin 6): score 0.30; CTD; 1 papers
- JAK2 (Janus kinase 2): score 0.30; CTD; 1 papers
- KDR (kinase insert domain receptor): score 0.30; CTD; 1 papers
- KRAS (KRas proto-oncogene, GTPase): score 0.30; CTD; 1 papers
- MET (MET proto-oncogene, receptor tyrosine kinase): score 0.30; CTD; 1 papers
- MFGE8 (milk fat globule EGF and factor V/VIII domain containing): score 0.30; CTD; 1 papers
- CXCL9 (C-X-C motif chemokine ligand 9): score 0.30; CTD; 1 papers
- PRDX1 (peroxiredoxin 1): score 0.30; CTD; 1 papers
- PML (PML nuclear body scaffold): score 0.30; CTD; 1 papers
- PPAT (phosphoribosyl pyrophosphate amidotransferase): score 0.30; CTD; 1 papers
- MAPK1 (mitogen-activated protein kinase 1): score 0.30; CTD; 1 papers
- MAPK3 (mitogen-activated protein kinase 3): score 0.30; CTD; 1 papers
- RB1 (RB transcriptional corepressor 1): score 0.30; CTD; 1 papers
- CCL20 (C-C motif chemokine ligand 20): score 0.30; CTD; 1 papers
- SOX4 (SRY-box transcription factor 4): score 0.30; CTD; 1 papers
- SPP1 (secreted phosphoprotein 1): score 0.30; CTD; 1 papers
- SQLE (squalene epoxidase): score 0.30; CTD; 1 papers
- STAT3 (signal transducer and activator of transcription 3): score 0.30; CTD; 2 papers
- TEK (TEK receptor tyrosine kinase): score 0.30; CTD; 1 papers
- TGFB1 (transforming growth factor beta 1): score 0.30; CTD; 1 papers
- TK1 (thymidine kinase 1): score 0.30; CTD; 1 papers
- TNF (tumor necrosis factor): score 0.30; CTD; 1 papers
- IKBKG (inhibitor of nuclear factor kappa B kinase regulatory subunit gamma): score 0.30; CTD; 1 papers
- SOCS1 (suppressor of cytokine signaling 1): score 0.30; CTD; 1 papers
- TNFRSF10B (TNF receptor superfamily member 10b): score 0.30; CTD; 1 papers
- TSC22D1 (TSC22 domain family member 1): score 0.30; CTD; 2 papers
- RGN (regucalcin): score 0.30; CTD; 1 papers
- NR1I3 (nuclear receptor subfamily 1 group I member 3): score 0.30; CTD; 3 papers
- RRAS2 (RAS related 2): score 0.30; CTD; 1 papers
- CCNDBP1 (cyclin D1 binding protein 1): score 0.30; CTD; 1 papers
- BBC3 (BCL2 binding component 3): score 0.30; CTD; 1 papers
- MPEG1 (macrophage expressed 1): score 0.30; CTD; 1 papers
- H19 (H19 imprinted maternally expressed transcript): score 0.30; CTD; 1 papers
- MIRLET7B (microRNA let-7b): score 0.30; CTD; 1 papers
- MIRLET7D (microRNA let-7d): score 0.30; CTD; 1 papers
- MIRLET7E (microRNA let-7e): score 0.30; CTD; 1 papers
- MIRLET7I (microRNA let-7i): score 0.30; CTD; 1 papers
- MIR10A (microRNA 10a): score 0.30; CTD; 1 papers
- MIR125A (microRNA 125a): score 0.30; CTD; 1 papers
- MIR145 (microRNA 145): score 0.30; CTD; 1 papers
- MIR18A (microRNA 18a): score 0.30; CTD; 1 papers
- MIR181C (microRNA 181c): score 0.30; CTD; 1 papers
- MIR183 (microRNA 183): score 0.30; CTD; 1 papers
- MIR186 (microRNA 186): score 0.30; CTD; 1 papers
- MIR195 (microRNA 195): score 0.30; CTD; 1 papers
- MIR200B (microRNA 200b): score 0.30; CTD; 1 papers
- MIR206 (microRNA 206): score 0.30; CTD; 1 papers
- MIR212 (microRNA 212): score 0.30; CTD; 1 papers
- MIR221 (microRNA 221): score 0.30; CTD; 1 papers
- MIR26B (microRNA 26b): score 0.30; CTD; 1 papers
- MIR301A (microRNA 301a): score 0.30; CTD; 1 papers
- MIR30A (microRNA 30a): score 0.30; CTD; 1 papers
- MIR30B (microRNA 30b): score 0.30; CTD; 1 papers
- MIR30D (microRNA 30d): score 0.30; CTD; 1 papers
- MIR30E (microRNA 30e): score 0.30; CTD; 1 papers
- MIR34A (microRNA 34a): score 0.30; CTD; 1 papers
- MIR98 (microRNA 98): score 0.30; CTD; 1 papers
- MIR99B (microRNA 99b): score 0.30; CTD; 1 papers
- MIR324 (microRNA 324): score 0.30; CTD; 1 papers
- MIR331 (microRNA 331): score 0.30; CTD; 1 papers
- MIR335 (microRNA 335): score 0.30; CTD; 1 papers
- MIR338 (microRNA 338): score 0.30; CTD; 1 papers
- MIR339 (microRNA 339): score 0.30; CTD; 1 papers
- MIR340 (microRNA 340): score 0.30; CTD; 1 papers
- MIR196B (microRNA 196b): score 0.30; CTD; 1 papers
- MIR383 (microRNA 383): score 0.30; CTD; 1 papers
- MIR429 (microRNA 429): score 0.30; CTD; 1 papers
- MIR409 (microRNA 409): score 0.30; CTD; 1 papers
- MIR181D (microRNA 181d): score 0.30; CTD; 1 papers
- MIR505 (microRNA 505): score 0.30; CTD; 1 papers
- MIR483 (microRNA 483): score 0.30; CTD; 1 papers
- MIR539 (microRNA 539): score 0.30; CTD; 1 papers
- MIR598 (microRNA 598): score 0.30; CTD; 1 papers
- MIR92B (microRNA 92b): score 0.30; CTD; 1 papers
- MIR652 (microRNA 652): score 0.30; CTD; 1 papers
- MIR671 (microRNA 671): score 0.30; CTD; 1 papers
- MIR300 (microRNA 300): score 0.30; CTD; 1 papers
- MIR708 (microRNA 708): score 0.30; CTD; 1 papers
- MIR760 (microRNA 760): score 0.30; CTD; 1 papers
